Organism: Rattus norvegicus
Source: Rat Genome Database, Mammalian Phenotype annotations

Genes whose perturbation gives this phenotype (1):
- Adora2b (adenosine A2B receptor): PMID:26385692

Phenotype: increased circulating interleukin-6 level
increase in the amount in the blood of a cytokine that stimulates the growth and differentiation of B-cells and is also a growth factor for hybridomas and plasmacytomas, and is produced by many different cells including T-cells, monocytes and fibroblasts
Identifier: MP:0008596
Synonyms: increased circulating B cell stimulatory factor-2 level; increased circulating B-cell differentiation factor level; increased circulating B-cell differentiation factor-2 level; increased circulating B-cell stimulatory factor 2 level; increased circulating B-cell stimulatory factor-2 level; increased circulating BSF-2 level
Parent terms: is a abnormal circulating interleukin-6 level; is a increased circulating interleukin level
